Organism: Homo sapiens
Source: KEA3, Cheng.KSIN library
Content: kinase-substrate interactions compiled by Cheng and colleagues

Substrates (10):
ARHGAP5, BLVRA, DOK1, GAB1, NFKBIA, PHB1, PIK3R1, PIK3R3, PPP2CA, PTPN6

Kinase: INSR (insulin receptor)
